Organism: Homo sapiens
Source: miEAA, NPInter mature

microRNAs (19):
hsa-miR-1271-5p hsa-miR-1291 hsa-miR-149-3p hsa-miR-16-1-3p hsa-miR-16-2-3p hsa-miR-182-3p hsa-miR-218-1-3p hsa-miR-3065-3p hsa-miR-3120-3p hsa-miR-3167 hsa-miR-329-3p hsa-miR-362-3p hsa-miR-367-3p hsa-miR-593-3p hsa-miR-603 hsa-miR-665 hsa-miR-767-3p hsa-miR-876-5p hsa-miR-96-3p

microRNA set: FBXO41
